Organism: Mus musculus
Source: miEAA, NPInter mature

microRNAs (5):
mmu-miR-139-5p, mmu-miR-7220-3p, mmu-miR-6370, mmu-miR-182-5p, mmu-miR-582-5p

microRNA set: NONMMUG010657
